Organism: Sus scrofa
Source: Gene Ontology annotations
Aspect: biological process
Evidence codes: IEA electronic annotation; ISS sequence or structural similarity

Genes annotated directly (3):
- GHSR (growth hormone secretagogue receptor): involved in, IEA; ISS
- PTN (pleiotrophin): involved in, ISS; IEA
- DRD1 (dopamine receptor D1): involved in, ISS

Genes annotated directly: involved in, IEA (13):
- KLK8 (kallikrein related peptidase 8)
- CHRNB2 (cholinergic receptor nicotinic beta 2 subunit)
- PSEN1 (presenilin 1)
- FOXO6 (forkhead box O6)
- NETO1 (neuropilin and tolloid like 1)
- TAFA2 (TAFA chemokine like family member 2)
- SLC8A3 (solute carrier family 8 member A3)
- ATAD1 (ATPase family AAA domain containing 1)
- EIF4EBP2 (eukaryotic translation initiation factor 4E binding protein 2)
- MAP1A (microtubule associated protein 1A)
- ATXN1 (ataxin 1)
- SLC1A1 (solute carrier family 1 member 1)
- ATXN1L (ataxin 1 like)

Further genes annotated to more specific terms (13):
- CUX2 (cut like homeobox 2)
- MDK (midkine)
- NPAS4 (neuronal PAS domain protein 4)
- CPEB3 (cytoplasmic polyadenylation element binding protein 3)
- ARC (activity regulated cytoskeleton associated protein)
- CAMK2N1 (calcium/calmodulin dependent protein kinase II inhibitor 1)
- EGR1 (early growth response 1)
- RGS14 (regulator of G protein signaling 14)
- SHANK1 (SH3 and multiple ankyrin repeat domains 1)
- APOE (apolipoprotein E)
- NFATC4 (nuclear factor of activated T cells 4)
- CAMK4 (calcium/calmodulin dependent protein kinase IV)
- A0A8W4FMA6

GO term: memory
The activities involved in the mental information processing system that receives (registers), modifies, stores, and retrieves informational stimuli. The main stages involved in the formation and retrieval of memory are encoding (processing of received information by acquisition), storage (building a permanent record of received information as a result of consolidation) and retrieval (calling back the stored information and use it in a suitable way to execute a given task).
Identifier: GO:0007613
Parent terms: is a learning or memory
Child terms with annotated genes: short-term memory (3); long-term memory (11)
